GO0006610 ribosomal protein import into nucleus
Homo sapiens, miEAA, miRWalk GO mature

microRNAs (26):
hsa-miR-320a-3p, hsa-miR-1296-5p, hsa-let-7b-5p, hsa-miR-7-5p, hsa-miR-196a-5p, hsa-miR-324-5p, hsa-miR-128-3p, hsa-miR-455-3p, hsa-miR-181b-5p, hsa-miR-92a-3p, hsa-miR-93-5p, hsa-miR-222-3p, hsa-miR-877-3p, hsa-miR-615-3p, hsa-miR-503-5p, hsa-miR-766-3p, hsa-miR-484, hsa-miR-1229-3p, hsa-miR-149-5p, hsa-miR-16-5p, hsa-miR-1236-3p, hsa-miR-3200-3p, hsa-miR-125b-5p, hsa-miR-124-3p, hsa-miR-744-5p,
hsa-miR-183-5p
